Regulatory T(Treg) cell, Bile duct, Cholangiocarcinoma
Homo sapiens, CellMarker 2.0

Cell Ontology: CL:0000815
Papers: PNOC Expressed by B Cells in Cholangiocarcinoma Was Survival Related and LAIR2 Could Be a T Cell Exhaustion Biomarker in Tumor Microenvironment: Characterization of Immune Microenvironment Combining Single-Cell and Bulk Sequencing Technology. Frontiers in immunology 2021 (PMID 33841428)
Tissue: Bile duct
Condition: Cholangiocarcinoma

Marker genes (8):
- CD8A (CD8 subunit alpha): experiment (PMID 33841428)
- GZMB (granzyme B): experiment (PMID 33841428)
- PDCD1 (programmed cell death 1): reported as PD1; experiment (PMID 33841428)
- IL2RA (interleukin 2 receptor subunit alpha): reported as CD25; experiment (PMID 33841428)
- CD4 (CD4 molecule): experiment (PMID 33841428)
- FOXP3 (forkhead box P3): experiment (PMID 33841428)
- ENTPD1 (ectonucleoside triphosphate diphosphohydrolase 1): reported as CD39; experiment (PMID 33841428)
- HAVCR2 (hepatitis A virus cellular receptor 2): reported as TIM3; experiment (PMID 33841428)
